Transcription factor: ZNF316 (zinc finger protein 316)
Species: Homo sapiens
Database: ChEA3 tissue library, hematopoietic
Content: genes co-expressed with the factor in samples of this tissue

Co-expressed genes (300):
ANAPC2, TMEM259, GRK2, INPPL1, INTS1, SBF1, DCAF15, CSNK1G2, CIC, ARHGEF1, ARHGAP4, SRRM2, NEURL4, PPP1R12C, PPP1R9B, CLCN7, SUN2, ABHD17A, HNRNPL, LRCH4, CICP14, SNRNP70, LENG8, MAPK8IP3, TELO2,
PRR12, RASGRP2, PBX2, HDAC10, CLASRP, MTA1, RP11-958N24.1, NDOR1, NOP53, ARHGAP45, REXO1, MYO9B, PKN1, TSC22D4, MARK2, FBRS, ZMIZ2, SF1, KLF16, PPP6R1, SBNO2, ATXN2L, PRRC2A, KDM5C, TLE5,
LIMD2, RAPGEF1, USF2, PNPLA2, PFKL, AKT1, PIEZO1, CSK, ZDHHC8, U2AF2, PARP10, PCNX3, ATP2A3, MYH9, ZNF865, CAPN15, BRD2, FBXL19, SPI1, ARHGDIA, RALY, ATXN7L3, NUMA1, SEPTIN9, FMNL1,
RASAL3, NCOR2, ZNF598, GMIP, PLEKHM2, DNM2, ARHGEF2, KMT2D, DGKZ, NBEAL2, INO80E, DAZAP1, UBALD1, CHPF2, EHBP1L1, ACIN1, LMF2, PLXNB2, NELFB, PKD1P1, SCAF1, MAZ, SF3A2, ZNF768, TP53I13,
RP11-1212A22.1, DDX39B, FBRSL1, LTB4R2, TTYH3, ACAP3, RHOT2, HNRNPUL1, USP19, ARFGAP1, ESRRA, ABCA7, KIFC2, MYO15B, OGFR, RNF166, GNAI2, ARAP1, GRAMD4, GNB2, TNK2, SCRIB, PITPNM1, WASH5P, FLNA,
FZR1, JUNB, ABHD16B, CCDC88B, MAFK, SENP3, H1-10, SDF4, RAB35, EFHD2, CEP131, CTC-281F24.5, TNRC18, BAG6, GRK6, ERF, FAM53B, TEPSIN, ZBTB7B, ARHGAP33, PNPLA6, MYO18A, NOP9, EIF4H, FURIN,
TBC1D9B, SIPA1, PTBP1, SART1, TRAF7, PREX1, ILF3, RAB5C, SH3BP1, ARHGEF18, MTA2, SH3BP5L, MYO1G, TYK2, PPAN-P2RY11, MGAT4B, GNB1, NPEPL1, CHD3, RP4-816N1.8, YKT6, EEF2, LEMD2, KCNAB2, RP5-966M1.6,
MIB2, APH1A, RIN3, ISY1-RAB43, DOT1L, TCIRG1, JUND, MBD6, AP5Z1, HNRNPUL2-BSCL2, TMC6, TMEM102, PHRF1, MAP7D1, TRAPPC14, MIDN, UNC13D, RNF44, NSMF, RAB40C, MID1IP1, LSM14B, ACADVL, PTPN23, SLC38A10,
RARA, SLC75A1, CNOT3, WDTC1, WAS, TRAF4, MEF2D, AMDHD2, CHMP4B, KHSRP, CYBA, CORO1A, SRRT, PPP6R2, HSF1, CORO1B, MAN2B1, TLN1, TGFB1, IER2, BTBD2, KLF13, BAHCC1, GANAB, TAOK2,
IMPDH1, PLCB2, SSBP4, HNRNPK, GSK3A, CSNK1D, DDX54, PLXND1, LASP1, CARD9, HNRNPUL2, UPF1, HNRNPA0, ZNF777, MAP3K11, MLLT6, CYTH1, SH2B1, POLR2A, LAMP1, USP20, TTC7A, DDX17, ACTN4, SYMPK,
WDR81, SPPL2B, DPP7, PBXIP1, ATP13A1, TUBGCP6, KHNYN, NACC1, MAML1, CTSZ, CPSF1, STAT6, STRN4, CCDC188, PLEC, UBTF, KMT2B, SH3GLB2, DGCR2, ZBTB12, GRINA, UNC93B1, FLII, AKAP17A, CAPN1,
ZC3H3, CCAR2, AC093162.5, HLA-B, FSCN2, ZYX, DVL1, PGAP6, ELF4, CLPTM1, DGKD, AC000078.5, DNAJC5, AP1B1, DEF6, KLHL17, RPS6KA4, INPP5D, SCYL1, ZNF787, OSBPL5, SLC4A2, MAF1, ZNF710, ARL8A
